Organism: Homo sapiens
Source: Harmonizome dataset GeneRIF Biological Term Annotations
Set type: biological term
Association: gene-biological term associations from literature-supported statements describing functions of genes
Measurement: association by literature curation

Genes (9):
- CXCL8 (C-X-C motif chemokine ligand 8)
- CYP1A1 (cytochrome P450 family 1 subfamily A member 1)
- ESR1 (estrogen receptor 1)
- MCL1 (MCL1 apoptosis regulator, BCL2 family member)
- MMP10 (matrix metallopeptidase 10)
- STAT3 (signal transducer and activator of transcription 3)
- TNF (tumor necrosis factor)
- TNFSF10 (TNF superfamily member 10)
- UGT1A1 (UDP glucuronosyltransferase family 1 member A1)

Set: chrysin
A dihydroxyflavone in which the two hydroxy groups are located at positions 5 and 7. (Chemical Entities of Biological Interest Ontology, CHEBI_75095)
